Organism: Danio rerio
Source: ZFIN single-gene phenotypes, by affected structure or process
Aspect: zebrafish anatomy

Genes whose perturbation gives this phenotype (10):
- agrn (agrin): (decreased size) rw0Tg + MO1-agrn ZDB-PUB-061205-2
- cad (carbamoyl-phosphate synthetase 2, aspartate transcarbamylase, and dihydroorotase): (decreased size) cad<sl23/sl23>; sl1Tg ZDB-PUB-140113-22; (axon malformed) cad<sl23/sl23>; sl1Tg ZDB-PUB-140113-22; (axon malformed) sl1Tg + MO3-cad ZDB-PUB-140113-22
- chd7 (chromodomain helicase DNA binding protein 7): (hypoplastic) AB + MO1-chd7 ZDB-PUB-120301-9; (axon decreased amount) AB + MO1-chd7 ZDB-PUB-120301-9; (axon decreased length) AB + MO1-chd7 ZDB-PUB-120301-9
- foxd3 (forkhead box D3): (sensory neuron axon guidance process quality) foxd3<zdf10/zdf10>; sl1Tg ZDB-PUB-110727-5; (axon defasciculated) foxd3<zdf10/zdf10>; sl1Tg ZDB-PUB-110727-5
- foxi1 (forkhead box i1): (absent) foxi1<m809/m809>; rw0Tg ZDB-PUB-030527-21; (absent) rw0Tg + MO2-foxi1 ZDB-PUB-030527-21; (absent) foxi1<m809/m809> ZDB-PUB-030527-21
- mecp2 (methyl CpG binding protein 2): (has fewer parts of type motor neuron) rw0Tg + MO2-mecp2 ZDB-PUB-150508-7
- pgk1 (phosphoglycerate kinase 1): (decreased amount) pgk1<x40/x40> ZDB-PUB-200428-2
- phox2bb (paired like homeobox 2Bb): (decreased amount) AB/TU + MO1-phox2bb ZDB-PUB-131218-22
- sox2 (SRY-box transcription factor 2): (decreased distribution) sox2<x50/x50> (AB) ZDB-PUB-180123-4; (decreased amount) sox2<x50/x50> (AB) ZDB-PUB-180123-4
- sox3 (SRY-box transcription factor 3): (absent) sox3<x52/x52> (AB) ZDB-PUB-180123-4

Phenotype: facial ganglion
The sensory ganglion of the facial nerve.
Identifier: ZFA:0001291
Synonyms: geniculate ganglion; gVII
Parent terms: is a epibranchial ganglion
